Organism: Macaca mulatta
Source: Gene Ontology annotations
Aspect: biological process
Evidence codes: IEA electronic annotation

Genes annotated directly: involved in, IEA (8):
TBX3, NOG, TBX20, BMP7, TBX2, APLNR, ACVR1, BMP2

Further genes annotated to more specific terms (5):
DCHS1 ENG NOTCH1 RBPJ SNAI1

GO term: endocardial cushion formation
The developmental process pertaining to the initial formation of an endocardial cushion. The endocardial cushion is a specialized region of mesenchymal cells that will give rise to the heart septa and valves.
Identifier: GO:0003272
Parent terms: is a anatomical structure formation involved in morphogenesis; part of endocardial cushion morphogenesis
Child terms with annotated genes: epithelial to mesenchymal transition involved in endocardial cushion formation (4); cell migration involved in endocardial cushion formation (2)
